GO term: ceramide biosynthetic process
Species: Macaca mulatta
Database: Gene Ontology annotations
Description: The chemical reactions and pathways resulting in the formation of ceramides, any N-acylated sphingoid.
Identifier: GO:0046513
Synonyms: ceramide anabolism; ceramide biosynthesis; ceramide formation; ceramide synthesis
Parent terms: is a ceramide metabolic process; is a sphingolipid biosynthetic process
Child terms with annotated genes: lactosylceramide biosynthetic process (1); ganglioside biosynthetic process (15); glucosylceramide biosynthetic process (2); galactosylceramide biosynthetic process (3); omega-hydroxyceramide biosynthetic process (1)
Aspect: biological process
Evidence codes: IBA biological aspect of ancestor; IEA electronic annotation

Genes annotated directly: involved in, IBA (11):
- AGK (acylglycerol kinase)
- DEGS2 (delta 4-desaturase, sphingolipid 2)
- SGMS1 (sphingomyelin synthase 1)
- SGMS2 (sphingomyelin synthase 2)
- SMPD2 (sphingomyelin phosphodiesterase 2)
- SMPD4 (sphingomyelin phosphodiesterase 4)
- SPTLC1 (serine palmitoyltransferase long chain base subunit 1)
- SPTLC2 (serine palmitoyltransferase long chain base subunit 2)
- SPTLC3 (serine palmitoyltransferase long chain base subunit 3)
- SPTSSA (serine palmitoyltransferase small subunit A)
- TLCD3B (TLC domain containing 3B)

Genes annotated directly: involved in, IEA (7):
ALOX12B ALOXE3 ASAH1 ASAH2 GBA1 KDSR PNPLA1

Genes annotated directly: involved in, IEA; IBA (6):
- CERS1 (ceramide synthase 1)
- CERS4 (ceramide synthase 4)
- CERS5 (ceramide synthase 5)
- CERS6 (ceramide synthase 6)
- SAMD8 (sterile alpha motif domain containing 8)
- SMPD1 (sphingomyelin phosphodiesterase 1)

Genes annotated directly: involved in, IBA; IEA (5):
- DEGS1 (delta 4-desaturase, sphingolipid 1)
- CERS3 (ceramide synthase 3)
- CYP4F22 (cytochrome P450 family 4 subfamily F member 22)
- CERS2 (ceramide synthase 2)
- FA2H (fatty acid 2-hydroxylase)

Further genes annotated to more specific terms (18):
- B3GALT4 (beta-1,3-galactosyltransferase 4)
- ST6GALNAC4 (ST6 N-acetylgalactosaminide alpha-2,6-sialyltransferase 4)
- ST6GALNAC3 (ST6 N-acetylgalactosaminide alpha-2,6-sialyltransferase 3)
- ST3GAL1 (ST3 beta-galactoside alpha-2,3-sialyltransferase 1)
- ST6GALNAC5 (ST6 N-acetylgalactosaminide alpha-2,6-sialyltransferase 5)
- B4GALNT1 (beta-1,4-N-acetyl-galactosaminyltransferase 1)
- UGCG (UDP-glucose ceramide glucosyltransferase)
- ST3GAL2 (ST3 beta-galactoside alpha-2,3-sialyltransferase 2)
- ST3GAL3 (ST3 beta-galactoside alpha-2,3-sialyltransferase 3)
- B4GALT6 (beta-1,4-galactosyltransferase 6)
- ST8SIA2 (ST8 alpha-N-acetyl-neuraminide alpha-2,8-sialyltransferase 2)
- GAL3ST1 (galactose-3-O-sulfotransferase 1)
- A0A5F8A7H3
- UGT8 (UDP glycosyltransferase 8)
- ST8SIA3 (ST8 alpha-N-acetyl-neuraminide alpha-2,8-sialyltransferase 3)
- ST8SIA4 (ST8 alpha-N-acetyl-neuraminide alpha-2,8-sialyltransferase 4)
- B4GALT5 (beta-1,4-galactosyltransferase 5)
- ST6GALNAC6 (ST6 N-acetylgalactosaminide alpha-2,6-sialyltransferase 6)
